Organism: Rattus norvegicus
Source: Alliance of Genome Resources disease annotations
Evidence codes: IEA electronic annotation

Associated genes (1):
- Cic (capicua transcriptional repressor): implicated via orthology, IEA based on CIC (Hsa)

Disease: autosomal dominant intellectual developmental disorder 45
An autosomal dominant intellectual developmental disorder that has material basis in heterozygous mutation in the CIC gene on chromosome 19q13.
Identifier: DOID:0080236
Synonyms: autosomal dominant mental retardation 45; CIC-RELATED CONDITION; INTELLECTUAL DISABILITY, AUTOSOMAL DOMINANT 45; MRD45
Parent terms: is a autosomal dominant intellectual developmental disorder
